# mucopolysaccharidosis type IIIB

Organism: Mus musculus
Source: Alliance of Genome Resources disease annotations
Evidence codes: IEA electronic annotation

A mucopolysaccharidosis III characterized by neurodegeneration, behavioral problems, mild skeletal changes, and shortened life span that has material basis in homozygous or compound heterozygous mutation in NAGLU on chromosome 17q21.2.

Associated genes (1):
- Naglu (alpha-N-acetylglucosaminidase (Sanfilippo disease IIIB)): implicated via orthology, IEA based on NAGLU (Hsa), Naglu (Dme)

Identifier: DOID:0111394
Synonyms: MPS 3 B; MPS3B; MPS III B; MPS IIIB; MPSIIIB; MPS IIIB - Sanfilippo syndrome B
Parent terms: is a autosomal recessive disease; is a mucopolysaccharidosis III
